Phenotype: abnormal cell wall organization during vegetative growth
Species: Schizosaccharomyces pombe
Database: PomBase single-locus phenotype annotations
Description: A cellular process phenotype observed in the vegetative growth phase of the life cycle in which cell wall organization is abnormal. Cell wall organization results in the assembly, arrangement of constituent parts, or disassembly of the fungal-type cell wall.
Identifier: FYPO:0000182
Synonyms: abnormal cell wall organisation during vegetative growth; abnormal fungal-type cell wall organization during vegetative growth
Parent terms: is a abnormal cellular component organization during vegetative growth; is a abnormal cell wall organization

Genes whose perturbation gives this phenotype (9):
- kin1 (MARK/PAR-1 kinase Kin1): kin1delta (deletion, microscopy) PMID:20624220
- yam8 (plasma membrane stretch-activated calcium ion channel Yam8): ehs1-1 (amino_acid_mutation, microscopy) PMID:11016847
- gas5 (1,3-beta-glucanosyltransferase Gas5): gas5delta (deletion, microscopy) PMID:21124977
- end4 (clathrin adaptor End4): end4delta (deletion, microscopy) PMID:20624220
- gas1 (1,3-beta-glucanosyltransferase Gas1): gas1delta (deletion, microscopy) PMID:21124977
- pmk1 (MAP kinase Pmk1): pmk1delta (deletion, microscopy) PMID:8943330
- krp1 (kexin): krp1-F425S (amino_acid_mutation, Not assayed or wild type, microscopy) PMID:11115118
- exg2 (glucan glucosidase exg2): exg2-A2 (amino_acid_mutation, Overexpression, Substance quantification) PMID:20852022; exg2-A1 (amino_acid_mutation, Overexpression, Substance quantification) PMID:20852022; exg2+ (wild_type, Overexpression, Substance quantification) PMID:20852022
- rga2 (putative Rho-type GTPase-activating protein Rga2): rga2+ (wild_type, Overexpression, microscopy) PMID:18793338; rga2delta (deletion, microscopy) PMID:18793338
